# vascular associated smooth muscle cell development (GO:0097084)

Organism: Rattus norvegicus
Source: miEAA, GO Annotations indirect mature

microRNAs (2):
rno-miR-208a-3p rno-miR-29a-3p
